MEF2A 21415370 CHIPSEQ HL1 MOUSE
Mus musculus (genes given as human orthologs), ChEA3, literature ChIP-seq library

Content: genes bound by the factor in one published ChIP-seq study

Putative targets (760):
PSMD4, ELOB, BMPR2, OSBPL7, GUCY1A1, PHLDB1, EEF1D, RFC4, ORMDL1, INO80E, APLP2, ARL6IP5, KLHDC4, MAGI1, SWAP70, ANXA10, DDX18, ANXA11, ASPRV1, SLC35F3, ACTR3, DCP1B, PPP2R5A, PSMD5, CD47,
RABGAP1L, COTL1, GADD45B, LARS2, TRAM2, RNF4, PTK7, PRR14, NUCKS1, EXOC6, HDAC5, SLC7A7, DNAJC4, CNOT10, COL12A1, TFEB, RBMS3, ECD, DYM, NT5C1B, SCRG1, XRCC4, HMCN1, KDSR, AP3M2,
MED13L, BAMBI, LRFN3, ORMDL3, SLC26A4, SCYL3, BARHL1, CBLB, POLN, LMOD1, IER5, PLAU, ZC3H11A, UFC1, UNC5D, GPR108, RAG2, MED4, COG2, POMP, SLC44A1, GLIS2, ADORA3, GHR, NRBF2,
ZMIZ1, KDM5B, TRIM41, POLR3E, TMEM43, TPRA1, NOS3, EPB41L5, PGRMC2, ZFP90, MTMR10, ATP10A, GTPBP10, CAGE1, HIRA, TMEM41B, SNX17, SLC16A1, FANCA, HNRNPL, PBX1, RBBP8, DST, HSPB6, RSF1,
USP2, NFIB, KLF11, KDM8, ADD3, MDM4, COX4I1, GOLGA4, SLC39A3, MPZL1, KDM4D, KCNIP2, SOCS1, FBXO31, MSRB3, ERGIC1, OPA1, NRP2, HSBP1, FRMD6, B3GNT2, TMEM39B, PCOLCE, SLC7A1, DNMT3A,
SPR, NT5C2, SRRT, CTNNA3, MXD4, CDIPT, AUTS2, GIN1, FBXL19, CDH2, FHL2, KCNH2, LSM4, RASGEF1B, DPY19L4, CMTM3, MRPL34, SLC16A3, ARID1B, WWP1, FBXL9P, MRPL11, HSP90AB1, TK2, UGDH,
INHBB, SEC22B, CPNE7, LAMC1, CSRP3, WDR77, MXI1, GUCY2EP, ARID1A, DMAP1, RASL11B, KLF7, NIP7, IDH2, NSMCE2, TTC9C, SPIRE2, COL4A4, FSD2, PEX1, ACTR1A, GALNS, COL4A3, RBL1, METTL9,
ZBTB32, PTK2, LRRFIP1, PCNX2, MYH7, OCIAD2, BMS1, DNAJB4, ZFPM1, JPH3, MED23, MRFAP1, TCF25, LIFR, COMTD1, SOX6, KIF26B, CHCHD2, STMN2, TMEM106C, PIGL, TMEM183A, MRPL1, CNN3, ANKRD11,
KCNK1, MAPKAPK2, SNX10, ERBB4, SYPL1, ASB8, MAP1LC3B, FOS, TMEM101, TRIM67, B4GALT7, WRAP53, TMEM44, ZC3HAV1L, DAPP1, ANKRD13A, FIS1, CDH13, CPD, INSIG2, BANP, ITSN2, STEAP1, PRSS23, PPP1CB,
CAPN9, GRAP, TRA2A, FGF20, TACC3, HIPK3, APP, RPE, PVR, HES1, HEMK2, PSMA6, NRDC, PPOX, FBXL8, MEMO1, CACNA2D1, TNNT2, SLC8A1, PTP4A2, DDX6, HIVEP1, IGF2BP2, H4C8, XIRP1,
GLS, CSTF2T, MARVELD1, MDC1, ARL8A, COQ8B, NUP85, SEMA4B, PCDH7, PSMF1, RC3H1, USP47, WBP4, PGBD5, TYRP1, GLUD1, MRPS16, DUSP13B, AGO2, CACNB2, SPTY2D1, CLIC5, CALM1, SMC3, ABLIM2,
PPP1R11, ALOXE3, B4GALT3, OLFML2B, SLX1B, DIRAS1, TTN, ITPR1, SMARCA4, SLC22A1, CEP135, NRAP, TRAPPC2L, ARHGEF1, SLC39A7, EHBP1L1, CHD2, SHROOM3, SFI1, DYSF, MRPL28, KCNH3, PRRX1, LIMA1, TXNDC11,
ROR1, EIF3G, SGF29, ING1, IFIT2, SORCS2, AURKB, WEE1, PPP1R13L, AFAP1, GTF2H4, GRK4, IFT56, PLPP3, DPEP1, PIKFYVE, PDE5A, DRG2, VAPA, PAM, HLTF, OPN3, CENPU, RYR2, SPINK4,
MGAT5, AKR1D1, UTP3, MYOG, MAGI3, LGR6, HSD17B7, ODF1, ANKRD40, RAB10, ARHGAP5, CASKIN1, ETV1, CDH16, RNF5, SLAIN2, AP1S3, RAI1, DLGAP4, TMEM11, PKP2, CYB5B, ANGPTL6, KDM3A, DUSP29,
GRM2, VASN, SNTB2, PLEKHA6, RAB4A, UNC45B, ATP1A1, ZDHHC6, RIOK2, GOT2, PCGF5, ITGB1, CACNA2D3, HRH4, EZH2, BCAP29, SNCAIP, CALD1, TANGO6, EEF2K, SGMS1, PIGC, DISC1, NQO1, ELK3,
UNC50, ULK2, HDLBP, PDLIM5, NDUFA12, RHOB, MTIF3, HK2, PEMT, AHSA1, ADM, POLR2J, SLC16A12, WFDC1, WDR75, CYB561A3, CCDC88A, RGMA, NSUN4, STC1, RRAS2, CDK7, ADAMTS5, TBXAS1, STXBP6,
RAB2A, LBH, ADAMTS1, ASB6, CAPN1, TRAP1, GABARAP, NUCLEOLIN, JADE1, PGAP3, CAMK2G, LYAR, RPL10A, YWHAH, EN1, EDEM1, GGN, FOXP1, NCSTN, GPR22, IRS1, SMC6, PHLDB2, DCP1A, ATF6,
NCOA3, FOXL1, ARPC4, CCL20, CDH20, DDX1, SLC7A2, SETD6, IMMT, USP30, UBE2F, ATG7, PAN2, NFIL3, MAPKAPK5, FBXL17, PTN, NOCT, RHOU, NUF2, OSGIN1, NSL1, BARX2, TOR3A, HBP1,
PPP1R12B, GRHL1, DDR2, CREB3L2, PDLIM1, RPL13, TMEM107, PRKAG2, LARP4, PIAS3, GTPBP2, RBBP5, TONSL, ADK, ANK3, RUVBL1, SCD5, COL4A1, ARL4A, RBM34, POGZ, ZFP36, BCKDK, F2RL2, TMEM18,
G3BP2, SEC24C, NFAT5, LTBP1, CCNT2, ARMC8, PALLD, ATXN2L, CCDC110, IL12B, PDCL3, SLC35F5, PGLS, CLASP1, TMEM163, DOT1L, TMEM59, LHFPL6, NTN4, PTRH2, P3H2, TACC1, PSMG3, YIPF2, SIRT3,
DAAM1, ANO7, SLC25A16, PIK3CG, SNRPE, PLEK2, KATNAL1, MED28, IL17RC, SMARCD3, RBM24, PALM2AKAP2, SLC1A3, SEM1, XPR1, SH3GL1, PPP3CB, B9D2, DHRS3, SRPK2, TSGA13, SLC33A1, CLDN23, NPAS4, HIRIP3,
RCAN2, MITD1, CCDC59, KCTD5, PSMC2, ELF1, HERPUD2, TRIB2, TRIM55, COQ9, SHISA4, RAB7A, RPS6KA2, SORBS2, RASGRP3, NAP1L4, ASAP1, HEXIM1, LMOD3, KLHDC1, PTPRQ, ADAM9, TSC1, RAD54L2, TMED5,
ATAD2, HS6ST1, NOBOX, TTC29, PER2, SNRPD3, FBXO36, PRIM2, MMP1, CRISPLD2, PIGG, FXN, WSB2, LPP, GSE1, ZRANB3, GINS2, RASL11A, RSL1D1, HES7, COL28A1, SIPA1L2, GCOM1, TBL1XR1, ANKRD1,
LRP3, CHIT1, ARHGEF7, DRD3, LYSMD4, GALNT2, TUT1, PKIA, MARCKSL1, MAST4, BTG2, NCKAP1, IRF8, NAV1, PEX3, ABCB8, LSM5, CHD8, BAALC, SETX, CBLL1, KLHL18, AOPEP, DNAJC1, PTGES2,
SLBP, SLC6A6, ZZZ3, AKAP6, RBPMS, PTPN21, JOSD2, NUFIP1, BTBD10, ATP2A2, GTF2IRD1, MRPL39, SLC4A1AP, PPP1R2, EGLN1, ZCCHC14, KCNS2, CLIC1, KAT6B, NRP1, TMEM128, DGKD, KLF15, NEDD4L, MGAT4A,
GRIA1, NKX2-5, ANKRD10, HADHA, PACSIN1, ST3GAL2, C1QL4, DYRK1A, AVL9, KDELR3, TMEM145, KCNE4, PLEKHF1, CORIN, PARD3, PSMD1, KHSRP, STIM1, DCUN1D1, PFAS, CDK10, APOB, ANKRD23, ADAM19, PTPN12,
CDKL2, RAB11FIP3, CEMIP2, JAM3, PPP1R15B, UBAP1, IER2, EXOSC4, FLVCR2, KCNG4, SLC18A1, DYNC1H1, TOP3A, CLDN12, SLC12A7, LRP12, USP10, LCLAT1, DBI, CAD, CCNG2, ERCC1, TMEM177, MTERF4, BCL6,
DCAF8, DNTTIP2, SHB, DUS1L, RAB33B, DENND5A, PSMB3, CDT1, ABCA3, RFX7, NFASC, RPL7L1, RBFOX1, ZFAND2A, VPS52, PTBP2, RPL29, EXOSC6, RNASE4, HOPX, ANAPC5, PUM2, RNF44, PDK4, MEF2A,
ARHGAP10, ATXN7L1, STIM2, GBE1, PPP1R14B, CELF3, ASPM, EIF4A2, TBC1D14, MPHOSPH6, KIF3C, RHEB, FAM174A, BPTF, MAP4K1, VDAC3, REXO4, RABEP2, NTN1, CALM3, RXFP1, LRRC61, TCAM1P, SNTG2, PAFAH2,
DPAGT1, TGFB2, RFX5, SUPT3H, LPAR3, RAB3GAP1, SRGAP2, DHX35, TMED1, VCL, HSD11B2, TOMM40, RPS17, METTL8, ZEB2, ZFAND3, PRKAG3, CAV1, KCNK9, RHPN2, KALRN, GBF1, SGO1, ATAD2B, NINJ2,
ZCCHC2, ZC3HC1, NDUFAF1, ADI1, FYRD1, WWP2, RHBDD1, ATXN2, TFB2M, MRPS25
